competitive fitness: decreased (part 12 of 27)
Saccharomyces cerevisiae S288C, Saccharomyces Genome Database phenotype annotations

The ability of a mutant strain to grow or survive under conditions of direct competition with wild type or other mutants.

Child terms with annotated genes: competitive fitness: decreased (ethanol) (1102); competitive fitness: decreased (nystatin) (126); competitive fitness: decreased (sodium chloride) (94); competitive fitness: decreased (galactose) (20); competitive fitness: decreased (glucitol) (15)

Genes whose perturbation gives this phenotype, continued:
- MRPL11: null, homozygous diploid, competitive growth, YPD, Relative fitness score: 0.846 PMID:15716499; null, homozygous diploid, competitive growth, YPD PMID:23103169; null, homozygous diploid, competitive growth, glycerol medium (YPG) PMID:23103169; 2 more
- MRPL13: null, systematic mutation set, alkaline conditions (pH 8) PMID:12140549; null, homozygous diploid, competitive growth, YPD PMID:23103169; null, homozygous diploid, competitive growth, glycerol medium (YPG) PMID:23103169; 3 more
- MRPL15: null, homozygous diploid, competitive growth, YPD, Relative fitness score: 0.82 PMID:15716499; null, homozygous diploid, competitive growth, YPD PMID:23103169; null, homozygous diploid, competitive growth, glycerol medium (YPG) PMID:23103169; 2 more
- MRPL16: null, systematic mutation set, synthetic complete medium (SC) PMID:12140549; null, homozygous diploid, competitive growth, YPD, Relative fitness score: 0.84 PMID:15716499; null, homozygous diploid, competitive growth, YPD (16 h) PMID:16738548; 4 more
- MRPL17: null, homozygous diploid, competitive growth, YPD, Relative fitness score: 0.925 PMID:15716499; null, homozygous diploid, competitive growth, YPD (16 h) PMID:16738548; null, homozygous diploid, competitive growth, YPD PMID:23103169; 4 more
- MRPL20: null, homozygous diploid, competitive growth, YPD, Relative fitness score: 0.829 PMID:15716499; null, homozygous diploid, competitive growth, YPD (16 h) PMID:16738548; null, homozygous diploid, competitive growth, YPD PMID:23103169; 4 more
- MRPL22: null, homozygous diploid, competitive growth, YPD, Relative fitness score: 0.811 PMID:15716499; null, homozygous diploid, competitive growth, YPD (16 h) PMID:16738548; null, homozygous diploid, competitive growth, YPD PMID:23103169; 4 more
- MRPL23: null, homozygous diploid, competitive growth, YPD, Relative fitness score: 0.915 PMID:15716499; null, homozygous diploid, competitive growth, YPD (16 h) PMID:16738548; null, homozygous diploid, competitive growth, YPD PMID:23103169; 4 more
- MRPL24: null, homozygous diploid, competitive growth, YPD, Relative fitness score: 0.744 PMID:15716499; null, homozygous diploid, competitive growth, YPD (16 h) PMID:16738548; null, homozygous diploid, competitive growth, YPD PMID:23103169; 3 more
- MRPL25: null, homozygous diploid, competitive growth, YPD, Relative fitness score: 0.935 PMID:15716499; null, homozygous diploid, competitive growth, YPD (16 h) PMID:16738548; null, homozygous diploid, competitive growth, YPD PMID:23103169; 3 more
- MRPL27: null, homozygous diploid, competitive growth, YPD, Relative fitness score: 0.885 PMID:15716499; null, homozygous diploid, competitive growth, YPD PMID:23103169; null, homozygous diploid, competitive growth, glycerol medium (YPG) PMID:23103169; 3 more
- MRPL28: null, homozygous diploid, competitive growth, YPD, Relative fitness score: 0.922 PMID:15716499; null, homozygous diploid, competitive growth, YPD (16 h) PMID:16738548
- MRPL31: null, homozygous diploid, competitive growth, YPD, Relative fitness score: 0.825 PMID:15716499; null, homozygous diploid, competitive growth, YPD (16 h) PMID:16738548; null, homozygous diploid, competitive growth, YPD PMID:23103169; 4 more
- MRPL32: null, homozygous diploid, competitive growth, YPD, Relative fitness score: 0.878 PMID:15716499; null, homozygous diploid, competitive growth, YPD (16 h) PMID:16738548
- MRPL33: null, homozygous diploid, competitive growth, YPD, Relative fitness score: 0.956 PMID:15716499; null, homozygous diploid, competitive growth, YPD PMID:23103169; null, homozygous diploid, competitive growth, glycerol medium (YPG) PMID:23103169; 3 more
- MRPL35: null, homozygous diploid, competitive growth, YPD, Relative fitness score: 0.86 PMID:15716499; null, homozygous diploid, competitive growth, YPD PMID:23103169; null, homozygous diploid, competitive growth, glycerol medium (YPG) PMID:23103169; 2 more
- MRPL36: null, competitive growth, minimal medium, Relative fitness score: 0.79 PMID:18622397
- MRPL37: null, homozygous diploid, competitive growth, YPD, Relative fitness score: 0.796 PMID:15716499; null, homozygous diploid, competitive growth, YPD PMID:23103169; null, homozygous diploid, competitive growth, glycerol medium (YPG) PMID:23103169; 3 more
- MRPL38: null, homozygous diploid, competitive growth, YPD, Relative fitness score: 0.754 PMID:15716499; null, homozygous diploid, competitive growth, YPD PMID:23103169; null, homozygous diploid, competitive growth, glycerol medium (YPG) PMID:23103169; 3 more
- MRPL39 (mitochondrial 54S ribosomal protein bL33m MRPL39): null, systematic mutation set, synthetic complete medium (SC) PMID:12140549; null, competitive growth, minimal medium, Relative fitness score: 0.99 PMID:18622397; null, homozygous diploid, competitive growth, glycerol medium (YPG) PMID:23103169; 1 more
- MRPL4: null, homozygous diploid, competitive growth, YPD, Relative fitness score: 0.791 PMID:15716499; null, homozygous diploid, competitive growth, YPD PMID:23103169; null, homozygous diploid, competitive growth, glycerol medium (YPG) PMID:23103169; 3 more
- MRPL40: null, homozygous diploid, competitive growth, YPD, Relative fitness score: 0.805 PMID:15716499; null, homozygous diploid, competitive growth, YPD PMID:23103169; null, homozygous diploid, competitive growth, glycerol medium (YPG) PMID:23103169; 2 more
- MRPL44: null, competitive growth, minimal medium, Relative fitness score: 0.996 PMID:18622397; null, homozygous diploid, competitive growth, glycerol medium (YPG) PMID:23103169
- MRPL49: null, homozygous diploid, competitive growth, YPD, Relative fitness score: 0.845 PMID:15716499; null, homozygous diploid, competitive growth, YPD PMID:23103169; null, homozygous diploid, competitive growth, glycerol medium (YPG) PMID:23103169; 3 more
- MRPL50 (mitochondrial 54S ribosomal protein bL9m MRPL50): null, competitive growth, minimal medium, Relative fitness score: 0.925 PMID:18622397
- MRPL51: null, homozygous diploid, competitive growth, YPD, Relative fitness score: 0.768 PMID:15716499; null, homozygous diploid, competitive growth, YPD PMID:23103169; null, homozygous diploid, competitive growth, glycerol medium (YPG) PMID:23103169; 3 more
- MRPL6: null, homozygous diploid, competitive growth, YPD, Relative fitness score: 0.764 PMID:15716499; null, homozygous diploid, competitive growth, YPD PMID:23103169; null, homozygous diploid, competitive growth, glycerol medium (YPG) PMID:23103169; 2 more
- MRPL7: null, homozygous diploid, competitive growth, YPD, Relative fitness score: 0.863 PMID:15716499; null, homozygous diploid, competitive growth, YPD (16 h) PMID:16738548; null, homozygous diploid, competitive growth, YPD PMID:23103169; 3 more
- MRPL8: null, homozygous diploid, competitive growth, YPD PMID:23103169; null, homozygous diploid, competitive growth, glycerol medium (YPG) PMID:23103169; null, homozygous diploid, competitive growth, rich medium (YPD) w/6% ethanol (ETH) PMID:23103169; 2 more
- MRPL9: null, homozygous diploid, competitive growth, YPD, Relative fitness score: 0.939 PMID:15716499; null, homozygous diploid, competitive growth, YPD (16 h) PMID:16738548; null, homozygous diploid, competitive growth, YPD PMID:23103169; 3 more
- MRPS12: null, homozygous diploid, competitive growth, YPD, Relative fitness score: 0.818 PMID:15716499; null, homozygous diploid, competitive growth, YPD (16 h) PMID:16738548; null, homozygous diploid, competitive growth, YPD PMID:23103169; 4 more
- MRPS16: null, homozygous diploid, competitive growth, YPD PMID:23103169; null, homozygous diploid, competitive growth, glycerol medium (YPG) PMID:23103169; null, homozygous diploid, competitive growth, rich medium (YPD) w/6% ethanol (ETH) PMID:23103169; 1 more
- MRPS17 (mitochondrial 37S ribosomal protein uS17m MRPS17): null, homozygous diploid, competitive growth, YPD, Relative fitness score: 0.735 PMID:15716499; null, competitive growth, minimal medium, Relative fitness score: 0.999 PMID:18622397
- MRPS18: reduction of function, competitive growth, minimal medium, Relative fitness score: 0.997 PMID:18622397
- MRPS28 (mitochondrial 37S ribosomal protein uS15m MRPS28): null, homozygous diploid, competitive growth, YPD, Relative fitness score: 0.867 PMID:15716499; null, homozygous diploid, competitive growth, YPD (16 h) PMID:16738548; null, homozygous diploid, competitive growth, YPD PMID:23103169; 3 more
- MRPS35: null, homozygous diploid, competitive growth, YPD, Relative fitness score: 0.846 PMID:15716499; null, homozygous diploid, competitive growth, YPD PMID:23103169; null, homozygous diploid, competitive growth, glycerol medium (YPG) PMID:23103169; 3 more
- MRPS5: null, homozygous diploid, competitive growth, YPD, Relative fitness score: 0.762 PMID:15716499; null, homozygous diploid, competitive growth, YPD PMID:23103169; null, homozygous diploid, competitive growth, glycerol medium (YPG) PMID:23103169; 2 more
- MRPS8: null, homozygous diploid, competitive growth, YPD, Relative fitness score: 0.853 PMID:15716499; null, homozygous diploid, competitive growth, YPD PMID:23103169; null, homozygous diploid, competitive growth, glycerol medium (YPG) PMID:23103169; 2 more
- MRPS9: null, competitive growth, minimal medium, Relative fitness score: 0.908 PMID:18622397
- MRS1: null, homozygous diploid, competitive growth, YPD PMID:23103169; null, homozygous diploid, competitive growth, glycerol medium (YPG) PMID:23103169; null, homozygous diploid, competitive growth, rich medium (YPD) w/6% ethanol (ETH) PMID:23103169; 1 more
- MRS2: null, homozygous diploid, competitive growth, glycerol medium (YPG) PMID:23103169
- MRS3: overexpression, competitive growth, decreased abundance within the barFLEX overexpression collection arrayed after 20 generations of poo PMID:23050238
- MRS4: null, homozygous diploid, competitive growth, conditions that mimic Phase II of a batch fermentation (equi PMID:24040173
- MRS6: reduction of function, competitive growth, minimal medium, Relative fitness score: 0.995 PMID:18622397
- MRT4: null, heterozygous diploid, competitive growth, YPD, Relative fitness score: 0.958 PMID:15716499; null, homozygous diploid, competitive growth, YPD, Relative fitness score: 0.823 PMID:15716499; null, competitive growth, minimal medium, Relative fitness score: 0.931 PMID:18622397; 5 more
- MRX1: null, homozygous diploid, competitive growth, YPD, Relative fitness score: 0.798 PMID:15716499; null, competitive growth, minimal medium, Relative fitness score: 0.952 PMID:18622397; null, homozygous diploid, competitive growth, YPD PMID:23103169; 4 more
- MRX11: null, competitive growth, minimal medium, Relative fitness score: 0.672 PMID:18622397
- MRX12: null, competitive growth, minimal medium, Relative fitness score: 0.947 PMID:18622397
- MRX14: null, homozygous diploid, competitive growth, YPD, Relative fitness score: 0.827 PMID:15716499; null, homozygous diploid, competitive growth, YPD (16 h) PMID:16738548; null, homozygous diploid, competitive growth, YPD PMID:23103169; 3 more
- MRX15: null, systematic mutation set, alkaline conditions (pH 8) PMID:12140549; null, systematic mutation set, synthetic complete medium (SC) PMID:12140549; null, competitive growth, minimal medium, Relative fitness score: 0.996 PMID:18622397; 1 more
- MRX18: overexpression, competitive growth, decreased abundance within the barFLEX overexpression collection arrayed after 20 generations of poo PMID:23050238; null, homozygous diploid, competitive growth, synthetic complete medium (SC) PMID:23103169; null, homozygous diploid, competitive growth, synthetic oak exudate medium (OAK) PMID:23103169
- MRX19: null, competitive growth, minimal medium, Relative fitness score: 0.991 PMID:18622397; null, homozygous diploid, competitive growth, YPD PMID:23103169; null, homozygous diploid, competitive growth, glycerol medium (YPG) PMID:23103169
- MRX20: null, competitive growth, minimal medium, Relative fitness score: 0.941 PMID:18622397; overexpression, competitive growth, decreased abundance within the barFLEX overexpression collection arrayed after 20 generations of poo PMID:23050238
- MRX3: null, homozygous diploid, competitive growth, glycerol medium (YPG) PMID:23103169
- MRX4: null, competitive growth, minimal medium, Relative fitness score: 0.99 PMID:18622397; overexpression, competitive growth, decreased abundance within the barFLEX overexpression collection arrayed after 20 generations of poo PMID:23050238
- MRX6 (Mrx6p): null, competitive growth, minimal medium, Relative fitness score: 0.982 PMID:18622397; null, homozygous diploid, competitive growth, glycerol medium (YPG) PMID:23103169; null, homozygous diploid, competitive growth, synthetic complete medium (SC) PMID:23103169
- MRX7: null, homozygous diploid, competitive growth, rich medium (YPD) w/6% ethanol (ETH) PMID:23103169; null, homozygous diploid, competitive growth, synthetic oak exudate medium (OAK) PMID:23103169
- MRX8: null, systematic mutation set, synthetic complete medium (SC) PMID:12140549
- MRX9: null, competitive growth, minimal medium, Relative fitness score: 0.998 PMID:18622397
- MSA1: null, competitive growth, minimal medium, Relative fitness score: 0.993 PMID:18622397
- MSA2: null, systematic mutation set, synthetic complete medium (SC) PMID:12140549; null, systematic mutation set, synthetic medium (synthetic complete - thr medium) PMID:12140549
- MSB1 (Msb1p): null, competitive growth, minimal medium, Relative fitness score: 0.989 PMID:18622397; overexpression, competitive growth, decreased abundance within the barFLEX overexpression collection arrayed after 20 generations of poo PMID:23050238
- MSB3 (Rab GTPase-activating protein MSB3): null, competitive growth, minimal medium, Relative fitness score: 0.976 PMID:18622397; null, homozygous diploid, competitive growth, synthetic oak exudate medium (OAK) PMID:23103169
- MSC1: null, homozygous diploid, competitive growth, YPD, Relative fitness score: 0.888 PMID:15716499; null, homozygous diploid, competitive growth, YPD (16 h) PMID:16738548; null, competitive growth, minimal medium, Relative fitness score: 0.874 PMID:18622397; 1 more
- MSC2: null, competitive growth, minimal medium, Relative fitness score: 0.954 PMID:18622397
- MSC3: null, competitive growth, minimal medium, Relative fitness score: 0.986 PMID:18622397; null, homozygous diploid, competitive growth, glycerol medium (YPG) PMID:23103169
- MSC6: null, competitive growth, minimal medium, Relative fitness score: 0.99 PMID:18622397; null, homozygous diploid, competitive growth, glycerol medium (YPG) PMID:23103169
- MSC7: null, competitive growth, minimal medium, Relative fitness score: 0.997 PMID:18622397; null, homozygous diploid, competitive growth, rich medium (YPD) w/6% ethanol (ETH) PMID:23103169
- MSD1: null, homozygous diploid, competitive growth, YPD, Relative fitness score: 0.881 PMID:15716499; null, homozygous diploid, competitive growth, YPD (16 h) PMID:16738548; null, homozygous diploid, competitive growth, YPD PMID:23103169; 4 more
- MSE1: null, homozygous diploid, competitive growth, YPD, Relative fitness score: 0.816 PMID:15716499
- MSF1: null, homozygous diploid, competitive growth, YPD, Relative fitness score: 0.844 PMID:15716499; null, homozygous diploid, competitive growth, YPD PMID:23103169; null, homozygous diploid, competitive growth, glycerol medium (YPG) PMID:23103169; 3 more
- MSG5: null, homozygous diploid, competitive growth, glycerol medium (YPG) PMID:23103169
- MSH1: null, homozygous diploid, competitive growth, YPD, Relative fitness score: 0.793 PMID:15716499; overexpression, competitive growth, decreased abundance within the barFLEX overexpression collection arrayed after 20 generations of poo PMID:23050238
- MSH2: null, competitive growth, minimal medium, Relative fitness score: 0.948 PMID:18622397; null, classical genetics, null mutant has an average fitness deficit, expressed as a selection coefficient per generation of ~ PMID:31515531; null, homozygous diploid, null mutant has an average fitness deficit, expressed as a selection coefficient per generation of ~ PMID:31515531
- MSH3 (mismatch repair protein MSH3): null, competitive growth, minimal medium, Relative fitness score: 0.997 PMID:18622397
- MSH4: overexpression, competitive growth, decreased abundance within the barFLEX overexpression collection arrayed after 20 generations of poo PMID:23050238
- MSH5: null, competitive growth, minimal medium, Relative fitness score: 0.999 PMID:18622397
- MSH6: null, systematic mutation set, synthetic complete medium (SC) PMID:12140549; null, systematic mutation set, synthetic medium (synthetic complete - thr medium) PMID:12140549; null, competitive growth, minimal medium, Relative fitness score: 0.984 PMID:18622397
- MSI1: null, competitive growth, minimal medium, Relative fitness score: 0.923 PMID:18622397; null, homozygous diploid, competitive growth, rich medium (YPD) w/6% ethanol (ETH) PMID:23103169
- MSK1: null, homozygous diploid, competitive growth, YPD, Relative fitness score: 0.815 PMID:15716499
- MSL1: null, heterozygous diploid, competitive growth, YPD, Relative fitness score: 0.969 PMID:15716499; null, homozygous diploid, competitive growth, YPD, Relative fitness score: 0.883 PMID:15716499; null, homozygous diploid, competitive growth, YPD (16 h) PMID:16738548; 5 more
- MSL5: reduction of function, competitive growth, minimal medium, Relative fitness score: 0.997 PMID:18622397
- MSM1: null, homozygous diploid, competitive growth, YPD, Relative fitness score: 0.833 PMID:15716499; null, homozygous diploid, competitive growth, YPD PMID:23103169; null, homozygous diploid, competitive growth, glycerol medium (YPG) PMID:23103169; 3 more
- MSN1: overexpression, competitive growth, decreased abundance within the barFLEX overexpression collection arrayed after 20 generations of poo PMID:23050238; null, homozygous diploid, competitive growth, YPD PMID:23103169; null, homozygous diploid, competitive growth, rich medium (YPD) w/6% ethanol (ETH) PMID:23103169; 1 more
- MSN5: null, homozygous diploid, competitive growth, YPD, Relative fitness score: 0.94 PMID:15716499; null, competitive growth, minimal medium, Relative fitness score: 0.757 PMID:18622397; overexpression, competitive growth, decreased abundance within the barFLEX overexpression collection arrayed after 20 generations of poo PMID:23050238; 3 more
- MSP1: null, competitive growth, minimal medium, Relative fitness score: 0.963 PMID:18622397
- MSR1: null, homozygous diploid, competitive growth, YPD PMID:23103169; null, homozygous diploid, competitive growth, glycerol medium (YPG) PMID:23103169; null, homozygous diploid, competitive growth, rich medium (YPD) w/6% ethanol (ETH) PMID:23103169; 3 more
- MSS1: null, competitive growth, minimal medium, Relative fitness score: 0.991 PMID:18622397; null, homozygous diploid, competitive growth, glycerol medium (YPG) PMID:23103169
- MSS11: null, competitive growth, minimal medium, Relative fitness score: 0.968 PMID:18622397
- MSS116: null, homozygous diploid, competitive growth, YPD, Relative fitness score: 0.73 PMID:15716499; null, homozygous diploid, competitive growth, YPD PMID:23103169; null, homozygous diploid, competitive growth, glycerol medium (YPG) PMID:23103169; 2 more
- MSS18: null, homozygous diploid, competitive growth, YPD, Relative fitness score: 0.866 PMID:15716499; null, competitive growth, minimal medium, Relative fitness score: 0.957 PMID:18622397; null, homozygous diploid, competitive growth, YPD PMID:23103169; 3 more
- MSS2: null, homozygous diploid, competitive growth, YPD PMID:23103169; null, homozygous diploid, competitive growth, glycerol medium (YPG) PMID:23103169; null, homozygous diploid, competitive growth, rich medium (YPD) w/6% ethanol (ETH) PMID:23103169; 1 more
- MSS51: null, homozygous diploid, competitive growth, YPD, Relative fitness score: 0.95 PMID:15716499; overexpression, competitive growth, decreased abundance within the barFLEX overexpression collection arrayed after 20 generations of poo PMID:23050238; null, homozygous diploid, competitive growth, YPD PMID:23103169; 3 more
- MSW1: null, homozygous diploid, competitive growth, YPD, Relative fitness score: 0.796 PMID:15716499; null, homozygous diploid, competitive growth, YPD (16 h) PMID:16738548; null, homozygous diploid, competitive growth, YPD PMID:23103169; 3 more
- MSY1: null, homozygous diploid, competitive growth, YPD, Relative fitness score: 0.798 PMID:15716499; null, homozygous diploid, competitive growth, YPD PMID:23103169; null, homozygous diploid, competitive growth, glycerol medium (YPG) PMID:23103169; 3 more
- MTC1: null, competitive growth, minimal medium, Relative fitness score: 0.997 PMID:18622397
- MTC2: null, competitive growth, minimal medium, Relative fitness score: 0.971 PMID:18622397; null, homozygous diploid, competitive growth, glycerol medium (YPG) PMID:23103169; null, homozygous diploid, competitive growth, synthetic complete medium (SC) PMID:23103169; 1 more
- MTC3: null, competitive growth, minimal medium, Relative fitness score: 0.988 PMID:18622397
- MTC4: null, competitive growth, minimal medium, Relative fitness score: 0.977 PMID:18622397; null, homozygous diploid, competitive growth, glycerol medium (YPG) PMID:23103169; null, homozygous diploid, competitive growth, synthetic complete medium (SC) PMID:23103169; 1 more
- MTC5: null, competitive growth, minimal medium, Relative fitness score: 0.743 PMID:18622397
- MTC6: null, systematic mutation set, synthetic complete medium (SC) PMID:12140549; null, competitive growth, minimal medium, Relative fitness score: 0.959 PMID:18622397; null, homozygous diploid, competitive growth, glycerol medium (YPG) PMID:23103169; 2 more
- MTC7: null, homozygous diploid, competitive growth, YPD (16 h) PMID:16738548; null, competitive growth, minimal medium, Relative fitness score: 0.885 PMID:18622397; null, homozygous diploid, competitive growth, YPD PMID:23103169; 4 more
- MTD1: null, homozygous diploid, competitive growth, synthetic complete medium (SC) PMID:23103169; null, homozygous diploid, competitive growth, conditions that mimic Phase I of a batch fermentation (equiv PMID:24040173
- MTF1: null, homozygous diploid, competitive growth, YPD, Relative fitness score: 0.75 PMID:15716499; null, homozygous diploid, competitive growth, YPD PMID:23103169; null, homozygous diploid, competitive growth, glycerol medium (YPG) PMID:23103169; 3 more
- MTF2: null, homozygous diploid, competitive growth, YPD, Relative fitness score: 0.831 PMID:15716499; null, homozygous diploid, competitive growth, YPD PMID:23103169; null, homozygous diploid, competitive growth, glycerol medium (YPG) PMID:23103169; 3 more
- MTG1: null, homozygous diploid, competitive growth, YPD, Relative fitness score: 0.788 PMID:15716499; null, homozygous diploid, competitive growth, YPD PMID:23103169; null, homozygous diploid, competitive growth, glycerol medium (YPG) PMID:23103169; 2 more
- MTG2: null, heterozygous diploid, competitive growth, YPD, Relative fitness score: 0.928 PMID:15716499; null, homozygous diploid, competitive growth, YPD, Relative fitness score: 0.723 PMID:15716499; null, homozygous diploid, competitive growth, YPD PMID:23103169; 4 more
- MTH1: null, competitive growth, minimal medium, Relative fitness score: 0.933 PMID:18622397; null, homozygous diploid, competitive growth, rich medium (YPD) w/6% ethanol (ETH) PMID:23103169; null, homozygous diploid, competitive growth, synthetic complete medium (SC) PMID:23103169
- MTM1: null, homozygous diploid, competitive growth, YPD, Relative fitness score: 0.902 PMID:15716499; null, homozygous diploid, competitive growth, YPD (16 h) PMID:16738548; null, homozygous diploid, competitive growth, YPD PMID:23103169; 3 more
- MTO1: null, homozygous diploid, competitive growth, YPD, Relative fitness score: 0.949 PMID:15716499; null, competitive growth, minimal medium, Relative fitness score: 0.99 PMID:18622397
- MTQ1: null, competitive growth, minimal medium, Relative fitness score: 0.996 PMID:18622397
- MTQ2 (S-adenosylmethionine-dependent methyltransferase): null, homozygous diploid, competitive growth, YPD, Relative fitness score: 0.783 PMID:15716499; null, homozygous diploid, competitive growth, YPD PMID:23103169; null, homozygous diploid, competitive growth, glycerol medium (YPG) PMID:23103169; 3 more
- MTR10: reduction of function, competitive growth, minimal medium, Relative fitness score: 0.994 PMID:18622397
- MTR2: reduction of function, competitive growth, minimal medium, Relative fitness score: 0.976 PMID:18622397
- MTR3: null, heterozygous diploid, competitive growth, YPD, Relative fitness score: 0.96 PMID:15716499; reduction of function, competitive growth, minimal medium, Relative fitness score: 0.923 PMID:18622397
- MTR4 (ATP-dependent RNA helicase MTR4): reduction of function, competitive growth, minimal medium, Relative fitness score: 0.988 PMID:18622397
- MTW1 (MIND complex subunit MTW1): reduction of function, competitive growth, minimal medium, Relative fitness score: 0.998 PMID:18622397
- MUB1: null, competitive growth, minimal medium, Relative fitness score: 0.96 PMID:18622397; null, homozygous diploid, competitive growth, glycerol medium (YPG) PMID:23103169; null, homozygous diploid, competitive growth, synthetic complete medium (SC) PMID:23103169
- MUD1: null, competitive growth, minimal medium, Relative fitness score: 0.996 PMID:18622397; null, homozygous diploid, competitive growth, glycerol medium (YPG) PMID:23103169; null, homozygous diploid, competitive growth, rich medium (YPD) w/6% ethanol (ETH) PMID:23103169; 1 more
- MUD2: null, homozygous diploid, competitive growth, YPD, Relative fitness score: 0.939 PMID:15716499; null, competitive growth, minimal medium, Relative fitness score: 0.938 PMID:18622397; null, homozygous diploid, competitive growth, YPD PMID:23103169
- MUK1: null, competitive growth, minimal medium, Relative fitness score: 0.988 PMID:18622397; overexpression, competitive growth, decreased abundance within the barFLEX overexpression collection arrayed after 20 generations of poo PMID:23050238
- MUM2: null, competitive growth, minimal medium, Relative fitness score: 0.952 PMID:18622397
- MUM3: null, competitive growth, minimal medium, Relative fitness score: 0.984 PMID:18622397
- MUP1: null, competitive growth, minimal medium, Relative fitness score: 0.998 PMID:18622397; null, homozygous diploid, competitive growth, synthetic complete medium (SC) PMID:23103169
- MUP3: null, competitive growth, minimal medium, Relative fitness score: 0.988 PMID:18622397
- MUS81: null, homozygous diploid, competitive growth, YPD (16 h) PMID:16738548; null, competitive growth, minimal medium, Relative fitness score: 0.941 PMID:18622397; null, homozygous diploid, competitive growth, YPD PMID:23103169; 2 more
- MVB12: null, competitive growth, minimal medium, Relative fitness score: 0.977 PMID:18622397; null, homozygous diploid, competitive growth, synthetic oak exudate medium (OAK) PMID:23103169
- MVD1: reduction of function, competitive growth, minimal medium, Relative fitness score: 0.909 PMID:18622397
- MVP1: null, competitive growth, minimal medium, Relative fitness score: 0.811 PMID:18622397; null, homozygous diploid, competitive growth, synthetic oak exudate medium (OAK) PMID:23103169
- MXR1 (peptide-methionine-S-sulfoxide reductase): null, competitive growth, minimal medium, Relative fitness score: 0.998 PMID:18622397
- MYG1: null, homozygous diploid, competitive growth, YPD, Relative fitness score: 0.898 PMID:15716499; null, homozygous diploid, competitive growth, YPD (16 h) PMID:16738548; null, competitive growth, minimal medium, Relative fitness score: 0.903 PMID:18622397; 3 more
- MYO2: overexpression, competitive growth, decreased abundance within the barFLEX overexpression collection arrayed after 20 generations of poo PMID:23050238
- MYO3: null, competitive growth, minimal medium, Relative fitness score: 0.957 PMID:18622397
- MYO4: null, competitive growth, minimal medium, Relative fitness score: 0.999 PMID:18622397; null, homozygous diploid, competitive growth, synthetic complete medium (SC) PMID:23103169; null, homozygous diploid, competitive growth, synthetic oak exudate medium (OAK) PMID:23103169
- MYO5: null, competitive growth, minimal medium, Relative fitness score: 0.987 PMID:18622397
- MZM1: null, competitive growth, minimal medium, Relative fitness score: 0.971 PMID:18622397; null, homozygous diploid, competitive growth, glycerol medium (YPG) PMID:23103169
- NAB3: overexpression, competitive growth, decreased abundance within the barFLEX overexpression collection arrayed after 20 generations of poo PMID:23050238
- NAB6: null, systematic mutation set, alkaline conditions (pH 8) PMID:12140549; null, competitive growth, minimal medium, Relative fitness score: 0.999 PMID:18622397; overexpression, competitive growth, decreased abundance within the barFLEX overexpression collection arrayed after 20 generations of poo PMID:23050238; 4 more
- NAF1: reduction of function, competitive growth, minimal medium, Relative fitness score: 0.992 PMID:18622397
- NAM2: null, homozygous diploid, competitive growth, YPD, Relative fitness score: 0.816 PMID:15716499; overexpression, competitive growth, decreased abundance within the barFLEX overexpression collection arrayed after 20 generations of poo PMID:23050238; null, homozygous diploid, competitive growth, YPD PMID:23103169; 4 more
- NAM7: null, competitive growth, minimal medium, Relative fitness score: 0.947 PMID:18622397; null, homozygous diploid, competitive growth, glycerol medium (YPG) PMID:23103169; null, homozygous diploid, competitive growth, rich medium (YPD) w/6% ethanol (ETH) PMID:23103169; 1 more
- NAM8: null, competitive growth, minimal medium, Relative fitness score: 0.987 PMID:18622397
- NAP1: null, competitive growth, minimal medium, Relative fitness score: 0.966 PMID:18622397
- NAR1: reduction of function, competitive growth, minimal medium, Relative fitness score: 0.992 PMID:18622397
- NAT1: null, homozygous diploid, competitive growth, YPD, Relative fitness score: 0.924 PMID:15716499; null, homozygous diploid, competitive growth, YPD (16 h) PMID:16738548; null, competitive growth, minimal medium, Relative fitness score: 0.989 PMID:18622397; 5 more
